# cardiolipin phospholipase D activity

Organism: Rattus norvegicus
Source: Gene Ontology annotations
Aspect: molecular function
Evidence codes: IBA biological aspect of ancestor; ISO sequence orthology

Catalysis of the reaction: a cardiolipin + H2O = a 1,2-diacyl-sn-glycero-3-phospho-(1'-sn-glycerol) + a 1,2-diacyl-sn-glycero-3-phosphate + H(+).

Genes annotated directly (1):
- Pld6 (phospholipase D family, member 6): enables, IBA; ISO

Identifier: GO:0035755
Parent terms: is a D-type glycerophospholipase activity
